Transcription factor: KLF5 (KLF transcription factor 5) (part 2 of 4)
Species: Homo sapiens
Database: TFLink, small- and large-scale evidence

Targets, continued:
EEF1G, EEF2, EEF2K, EEF2KMT, EEFSEC, EEIG1, EEIG2, EEPD1, EFCAB10, EFCAB11, EFCAB12, EFCAB13, EFCAB14, EFCAB6, EFCAB7, EFEMP2, EFHB, EFHC1, EFHD1, EFHD2, EFL1, EFNA1, EFNA2, EFNA3, EFNA4,
EFNA5, EFNB1, EFNB2, EFNB3, EFR3A, EFR3B, EFS, EFTUD2, EGFLAM, EGFR, EGLN2, EGLN3, EGR1, EGR2, EGR3, EHBP1, EHBP1L1, EHD1, EHD2, EHD3, EHD4, EHF, EHHADH, EHMT1, EHMT2,
EI24, EID1, EID2, EID2B, EIF1, EIF1AD, EIF1AX, EIF1B, EIF2A, EIF2AK1, EIF2AK2, EIF2AK3, EIF2AK4, EIF2B1, EIF2B2, EIF2B3, EIF2B4, EIF2B5, EIF2D, EIF2S1, EIF2S2, EIF2S3, EIF3A, EIF3B, EIF3D,
EIF3E, EIF3F, EIF3G, EIF3H, EIF3I, EIF3J, EIF3K, EIF3L, EIF3M, EIF4A1, EIF4A2, EIF4A3, EIF4B, EIF4E, EIF4E1B, EIF4E2, EIF4E3, EIF4EBP1, EIF4EBP2, EIF4EBP3, EIF4ENIF1, EIF4G1, EIF4G2, EIF4G3, EIF4H,
EIF5, EIF5A, EIF5A2, EIF5B, EIF6, EIPR1, ELAC1, ELAC2, ELANE, ELAPOR1, ELAPOR2, ELAVL1, ELAVL2, ELAVL3, ELF1, ELF2, ELF3, ELF4, ELK1, ELK3, ELK4, ELL, ELL2, ELL3, ELMO1,
ELMO2, ELMO3, ELMOD2, ELMOD3, ELOA, ELOB, ELOC, ELOF1, ELOVL1, ELOVL2, ELOVL3, ELOVL4, ELOVL5, ELOVL6, ELOVL7, ELP1, ELP2, ELP3, ELP4, ELP5, ELP6, EMB, EMC1, EMC10, EMC2,
EMC3, EMC4, EMC6, EMC7, EMC8, EMC9, EMD, EME1, EME2, EMG1, EMILIN1, EMILIN2, EML1, EML2, EML3, EML4, EML5, EML6, EMP1, EMP2, EMP3, EMSY, EMX1, EMX2, EN1,
EN2, ENAH, ENC1, ENDOD1, ENDOG, ENDOU, ENDOV, ENG, ENGASE, ENHO, ENKD1, ENKUR, ENO1, ENO2, ENO3, ENO4, ENOPH1, ENOSF1, ENOX1, ENOX2, ENPP1, ENPP3, ENPP4, ENPP5, ENSA,
ENTPD2, ENTPD4, ENTPD5, ENTPD6, ENTPD7, ENTPD8, ENTR1, ENTREP1, ENTREP2, ENTREP3, ENY2, EOGT, EOLA1, EOLA2, EP300, EP400, EP400P1, EPAS1, EPB41, EPB41L1, EPB41L2, EPB41L3, EPB41L4A, EPB41L4B, EPB41L5,
EPC1, EPC2, EPCAM, EPDR1, EPG5, EPHA1, EPHA10, EPHA2, EPHA3, EPHA4, EPHA5, EPHA6, EPHA7, EPHB1, EPHB3, EPHB4, EPHB6, EPHX1, EPHX2, EPHX3, EPHX4, EPM2A, EPM2AIP1, EPN1, EPN2,
EPN3, EPO, EPOR, EPPIN, EPPK1, EPRS1, EPS15, EPS15L1, EPS8, EPS8L1, EPS8L2, EPS8L3, EPSTI1, ERAL1, ERAP1, ERBB2, ERBB3, ERBB4, ERBIN, ERC1, ERC2, ERCC1, ERCC2, ERCC3, ERCC4,
ERCC5, ERCC6, ERCC6L, ERCC6L2, ERCC8, EREG, ERF, ERFE, ERG28, ERGIC1, ERGIC2, ERGIC3, ERH, ERI1, ERI2, ERI3, ERICH1, ERICH5, ERICH6, ERLEC1, ERLIN1, ERLIN2, ERLN, ERMAP, ERMARD,
ERMP1, ERN1, ERN2, ERO1A, ERO1B, ERP27, ERP29, ERP44, ERRFI1, ERV3-1, ERVK3-1, ERVMER34-1, ESAM, ESCO1, ESCO2, ESD, ESF1, ESPL1, ESPN, ESPNL, ESR2, ESRP1, ESRP2, ESRRA, ESRRB,
ESRRG, ESS2, ESYT1, ESYT2, ESYT3, ETAA1, ETF1, ETFA, ETFB, ETFBKMT, ETFDH, ETFRF1, ETHE1, ETNK1, ETNK2, ETS1, ETS2, ETV1, ETV2, ETV3, ETV4, ETV5, ETV6, ETV7, EVA1A,
EVA1B, EVA1C, EVC, EVI2A, EVI5, EVI5L, EVL, EVPL, EVPLL, EVX1, EWSR1, EXD1, EXD2, EXD3, EXO1, EXO5, EXOC1, EXOC2, EXOC3, EXOC3L1, EXOC3L4, EXOC4, EXOC5, EXOC6, EXOC6B,
EXOC7, EXOC8, EXOG, EXOSC1, EXOSC10, EXOSC2, EXOSC3, EXOSC4, EXOSC5, EXOSC6, EXOSC7, EXOSC8, EXOSC9, EXPH5, EXT1, EXT2, EXTL2, EXTL3, EYA1, EYA3, EYA4, EYS, EZH1, EZH2, EZR,
F11R, F12, F2, F2R, F2RL1, F2RL3, F3, F8, FA2H, FAABTP, FAAH, FAAH2, FAAP100, FAAP20, FAAP24, FABP3, FABP5, FADD, FADS1, FADS2, FADS3, FAF1, FAF2, FAH, FAHD1,
FAHD2A, FAIM, FAM107B, FAM110A, FAM110C, FAM111A, FAM111B, FAM114A1, FAM114A2, FAM117A, FAM117B, FAM120A, FAM120AOS, FAM120B, FAM120C, FAM124A, FAM131A, FAM131B, FAM131C, FAM133B, FAM135A, FAM13A, FAM13B, FAM13C, FAM149A,
FAM149B1, FAM151A, FAM151B, FAM156A, FAM161A, FAM161B, FAM162A, FAM167A, FAM168A, FAM168B, FAM169A, FAM171A1, FAM171B, FAM174A, FAM174B, FAM174C, FAM177A1, FAM178B, FAM181B, FAM182B, FAM184A, FAM185A, FAM187A, FAM193A, FAM193B,
FAM199X, FAM204A, FAM20A, FAM20B, FAM20C, FAM216A, FAM217B, FAM218A, FAM219A, FAM219B, FAM220A, FAM221A, FAM221B, FAM222A, FAM222B, FAM227A, FAM227B, FAM228B, FAM229A, FAM229B, FAM234A, FAM241A, FAM241B, FAM24B, FAM32A,
FAM3A, FAM3B, FAM3C, FAM3D, FAM43A, FAM47E, FAM50A, FAM50B, FAM53A, FAM53B, FAM53C, FAM76A, FAM76B, FAM78B, FAM81A, FAM86B1, FAM86C1P, FAM89A, FAM89B, FAM8A1, FAM91A1, FAN1, FANCA, FANCB, FANCC,
FANCD2, FANCD2OS, FANCE, FANCG, FANCI, FANCL, FANCM, FANK1, FAR1, FAR2, FARP1, FARP2, FARS2, FARSA, FARSB, FAS, FASLG, FASN, FASTK, FASTKD1, FASTKD2, FASTKD3, FASTKD4, FASTKD5, FAT1,
FAT3, FAT4, FAU, FAXDC2, FBF1, FBH1, FBL, FBLIM1, FBLN1, FBLN5, FBN1, FBN2, FBN3, FBP1, FBRS, FBRSL1, FBXL12, FBXL13, FBXL14, FBXL15, FBXL16, FBXL17, FBXL18, FBXL19, FBXL2,
FBXL20, FBXL3, FBXL4, FBXL5, FBXL6, FBXL8, FBXL9P, FBXO10, FBXO11, FBXO15, FBXO16, FBXO17, FBXO2, FBXO21, FBXO22, FBXO24, FBXO25, FBXO27, FBXO28, FBXO3, FBXO30, FBXO31, FBXO32, FBXO33, FBXO34,
FBXO36, FBXO38, FBXO4, FBXO41, FBXO42, FBXO44, FBXO45, FBXO46, FBXO47, FBXO48, FBXO5, FBXO6, FBXO7, FBXO8, FBXO9, FBXW11, FBXW2, FBXW4, FBXW5, FBXW7, FBXW8, FBXW9, FCF1, FCGRT, FCHO1,
FCHO2, FCHSD1, FCHSD2, FCMR, FCRL4, FCRLA, FCSK, FDFT1, FDPS, FDX1, FDX2, FDXACB1, FDXR, FECH, FEM1A, FEM1B, FEM1C, FEN1, FER, FERMT1, FERMT2, FERMT3, FERRY3, FEZ2, FEZF1,
FFAR2, FFAR4, FGA, FGB, FGD3, FGD4, FGD6, FGF1, FGF11, FGF14, FGF18, FGF19, FGF2, FGF22, FGF5, FGF8, FGF9, FGFBP1, FGFBP3, FGFR1, FGFR1OP2, FGFR2, FGFR3, FGFR4, FGFRL1,
FGGY, FGR, FH, FHAD1, FHDC1, FHIP1A, FHIP1B, FHIP2A, FHIP2B, FHIT, FHL1, FHL2, FHOD1, FHOD3, FIBCD1, FIBP, FICD, FIG4, FIGN, FIGNL1, FIMP1, FIP1L1, FIRRM, FIS1, FITM2,
FIZ1, FJX1, FKBP10, FKBP11, FKBP14, FKBP15, FKBP1A, FKBP1B, FKBP2, FKBP3, FKBP4, FKBP5, FKBP7, FKBP8, FKBP9, FKBPL, FKTN, FLAD1, FLCN, FLII, FLNA, FLNB, FLNC, FLOT1, FLOT2,
FLRT3, FLT3, FLT3LG, FLT4, FLVCR1, FLVCR2, FLYWCH1, FLYWCH2, FMC1, FMN1, FMN2, FMNL1, FMNL2, FMNL3, FMO4, FMO5, FMR1, FN1, FN3K, FN3KRP, FNBP1, FNBP1L, FNBP4, FNDC11, FNDC3A,
FNDC3B, FNDC4, FNDC5, FNDC8, FNIP1, FNIP2, FNTA, FNTB, FOLR1, FOLR3, FOS, FOSB, FOSL1, FOSL2, FOXA1, FOXA2, FOXA3, FOXB1, FOXC1, FOXC2, FOXD1, FOXD3, FOXF1, FOXF2, FOXH1,
FOXI1, FOXJ1, FOXJ2, FOXJ3, FOXK1, FOXK2, FOXL1, FOXL2, FOXL2NB, FOXM1, FOXN2, FOXN3, FOXO1, FOXO3, FOXO4, FOXO6, FOXP1, FOXP2, FOXP4, FOXQ1, FOXRED1, FOXRED2, FPGS, FPGT, FRA10AC1,
FRAS1, FRAT1, FRAT2, FREM2, FRG1, FRK, FRMD1, FRMD3, FRMD4A, FRMD4B, FRMD5, FRMD6, FRMD8, FRMPD1, FRMPD2, FRRS1, FRS2, FRS3, FRY, FRYL, FSAF1, FSCN1, FSCN2, FSD1, FSD1L,
FSIP1, FSTL1, FSTL3, FSTL5, FTCDNL1, FTH1, FTL, FTO, FTSJ1, FTSJ3, FUBP1, FUBP3, FUCA1, FUCA2, FUNDC1, FUNDC2, FUOM, FURIN, FUS, FUT2, FUT3, FUT4, FUT8, FUZ, FXN,
FXR1, FXR2, FXYD1, FXYD2, FXYD3, FXYD4, FXYD5, FXYD6, FXYD7, FYB1, FYCO1, FYN, FYRD1, FYTTD1, FZD1, FZD2, FZD4, FZD5, FZD6, FZD7, FZD8, FZD9, FZR1, G0S2, G2E3,
G3BP1, G3BP2, G6PC3, G6PD, GAA, GAB1, GAB2, GABARAP, GABARAPL1, GABARAPL2, GABBR1, GABBR2, GABPA, GABPB1, GABPB2, GABRB1, GABRE, GAD1, GADD45A, GADD45B, GADD45G, GADD45GIP1, GAK, GAL3ST1, GAL3ST2,
GAL3ST4, GALC, GALE, GALK1, GALK2, GALM, GALNS, GALNT1, GALNT10, GALNT11, GALNT12, GALNT13, GALNT14, GALNT18, GALNT2, GALNT3, GALNT4, GALNT6, GALNT7, GALNT8, GALNT9, GALNTL5, GALR2, GALT, GAMT,
GAN, GANAB, GANC, GAPDH, GAPVD1, GAR1, GAREM1, GAREM2, GARIN5A, GARNL3, GARRE1, GARS1, GART, GAS1, GAS2, GAS2L1, GAS2L3, GAS6, GAS7, GASK1A, GATA2, GATA3, GATA4, GATA6, GATAD1,
GATAD2A, GATAD2B, GATB, GATC, GATD1, GATD3B, GATM, GBA1, GBA2, GBF1, GBP2, GBP6, GBX1, GBX2, GCA, GCAT, GCC1, GCC2, GCDH, GCFC2, GCH1, GCHFR, GCK, GCLC, GCLM,
GCN1, GCNT1, GCNT2, GCNT3, GCSAM, GCSH, GDA, GDAP1, GDAP2, GDE1, GDF11, GDF15, GDF5, GDF7, GDF9, GDI1, GDI2, GDPD1, GDPD3, GDPD4, GDPD5, GDPGP1, GEM, GEMIN2, GEMIN4,
GEMIN5, GEMIN6, GEMIN7, GEMIN8, GEN1, GET1, GET3, GET4, GFAP, GFER, GFI1, GFI1B, GFM1, GFM2, GFOD1, GFOD2, GFPT1, GFPT2, GFRA1, GFRA2, GFRA3, GFUS, GFY, GGA1, GGA2,
GGA3, GGACT, GGCT, GGCX, GGH, GGN, GGNBP2, GGPS1, GGT1, GGT5, GGT6, GGT7, GHDC, GHITM, GHR, GHRH, GHRHR, GHRL, GID4, GID8, GIGYF1, GIGYF2, GIN1, GINM1, GINS1,
GINS2, GINS3, GINS4, GIPC1, GIPC2, GIPR, GIT1, GIT2, GJA1, GJA3, GJB1, GJB3, GJB4, GJB7, GJC1, GJC2, GJD3, GK, GK5, GKAP1, GLA, GLB1, GLB1L, GLB1L2, GLB1L3,
GLCCI1, GLCE, GLDC, GLE1, GLG1, GLI1, GLI2, GLI3, GLI4, GLIPR1L2, GLIPR2, GLIS1, GLIS2, GLIS3, GLMN, GLMP, GLO1, GLOD4, GLOD5, GLRX, GLRX2, GLRX3, GLRX5, GLS, GLS2,
GLT8D1, GLT8D2, GLTP, GLTPD2, GLUD1, GLUL, GLYCTK, GLYR1, GM2A, GMCL1, GMDS, GMEB1, GMEB2, GMFB, GMFG, GMIP, GMNC, GMNN, GMPPA, GMPPB, GMPR, GMPR2, GMPS, GNA11, GNA12,
GNA13, GNA15, GNAI1, GNAI2, GNAI3, GNAL, GNAO1, GNAQ, GNAS, GNAT2, GNAZ, GNB1, GNB1L, GNB2, GNB4, GNB5, GNE, GNG12, GNG2, GNG3, GNG4, GNG5, GNG7, GNG8, GNGT2,
GNL1, GNL2, GNL3, GNL3L, GNMT, GNPAT, GNPDA1, GNPDA2, GNPNAT1, GNPTAB, GNPTG, GNRH1, GNS, GOLGA1, GOLGA2, GOLGA3, GOLGA4, GOLGA5, GOLGA7, GOLGA7B, GOLGA8B, GOLGB1, GOLIM4, GOLM1, GOLM2,
GOLPH3, GOLPH3L, GOLT1A, GOLT1B, GON4L, GON7, GOPC, GORAB, GORASP1, GORASP2, GOSR1, GOSR2, GOT1, GOT2, GPAA1, GPALPP1, GPAM, GPANK1, GPAT3, GPAT4, GPATCH1, GPATCH11, GPATCH2, GPATCH2L, GPATCH3,
GPATCH4, GPATCH8, GPBP1, GPBP1L1, GPC1, GPC2, GPC3, GPC4, GPC6, GPCPD1, GPD1, GPD1L, GPD2, GPER1, GPHA2, GPHN, GPHRA, GPHRB, GPI, GPKOW, GPLD1, GPM6A, GPN1, GPN2, GPN3,
GPNMB, GPR107, GPR108, GPR132, GPR137, GPR137C, GPR146, GPR148, GPR150, GPR153, GPR155, GPR156, GPR157, GPR158, GPR160, GPR161, GPR162, GPR176, GPR180, GPR19, GPR20, GPR21, GPR27, GPR3, GPR35,
GPR37, GPR39, GPR55, GPR63, GPRC5A, GPRC5B, GPRC5C, GPRIN1, GPRIN2, GPS1, GPS2, GPSM1, GPSM2, GPSM3, GPT, GPT2, GPX1, GPX2, GPX4, GPX8, GRAMD1A, GRAMD1B, GRAMD1C, GRAMD2A, GRAMD2B,
GRAMD4, GRB10, GRB14, GRB2, GRB7, GREB1, GREB1L, GREM2, GREP1, GRHL1, GRHL2, GRHL3, GRHPR, GRID1, GRIFIN, GRIK3, GRIK4, GRIN1, GRIN2A, GRIN2C, GRIN3B, GRINA, GRIP2, GRIPAP1, GRK3,
GRK4, GRK5, GRK6, GRM4, GRM8, GRN, GRPEL1, GRPEL2, GRSF1, GRTP1, GRWD1, GSAP, GSC, GSDMA, GSDMB, GSDMC, GSDMD, GSE1, GSK3A, GSK3B, GSKIP, GSN, GSPT1, GSR, GSS,
GSTA1, GSTA3, GSTA4, GSTCD, GSTK1, GSTM1, GSTM4, GSTO1, GSTO2, GSTP1, GSTZ1, GSX1, GTF2A1, GTF2A2, GTF2B, GTF2E1, GTF2E2, GTF2F1, GTF2F2, GTF2H1, GTF2H2C, GTF2H3, GTF2H4, GTF2H5, GTF2I,
GTF2IRD1, GTF3A, GTF3C1, GTF3C2, GTF3C3, GTF3C4, GTF3C5, GTF3C6, GTPBP1, GTPBP10, GTPBP2, GTPBP3, GTPBP4, GTPBP6, GTPBP8, GTSE1, GUCA2A, GUCD1, GUCY1A1, GUCY1B1, GUCY2C, GUCY2D, GUF1, GUK1, GULP1,
GUSB, GVQW3, GXYLT1, GXYLT2, GYG1, GYPC, GYS1, GZF1, H1-0, H1-1, H1-10, H1-2, H1-3, H1-4, H1-5, H2AC11, H2AC12, H2AC14, H2AC20, H2AC21, H2AC25, H2AC4, H2AC6, H2AC7, H2AJ,
H2AX, H2AZ1, H2AZ2, H2BC11, H2BC12, H2BC13, H2BC14, H2BC15, H2BC17, H2BC21, H2BC26, H2BC3, H2BC4, H2BC5, H2BC9, H3-3A, H3C1, H4C1, H4C7, H6PD, HAAO, HABP2, HABP4, HACD1, HACD2,
HACD3, HACE1, HACL1, HACL2, HADH, HADHA, HADHB, HAGH, HAGHL, HAND1, HAND2, HAP1, HAPLN1, HAPLN2, HAPLN3, HAPSTR1, HARBI1, HARS1, HARS2, HAS2, HAS3, HASPIN, HAT1, HAUS1, HAUS2,
HAUS3, HAUS4, HAUS5, HAUS6, HAUS7, HAUS8, HAVCR2, HAX1, HBEGF, HBP1, HBS1L, HCAR2, HCFC1, HCFC1R1, HCFC2, HCLS1, HCN3, HCRTR1, HCST, HDAC1, HDAC10, HDAC11, HDAC2, HDAC3, HDAC4,
HDAC5, HDAC6, HDAC7, HDAC8, HDAC9, HDDC2, HDDC3, HDGF, HDGFL2, HDGFL3, HDHD2, HDHD3, HDHD5, HDIP1, HDLBP, HEATR1, HEATR3, HEATR4, HEATR5A, HEATR5B, HEATR6, HEBP1, HEBP2, HECA, HECTD1,
HECTD2, HECTD3, HECTD4, HECW1, HECW2, HEG1, HELB, HELLS, HELQ, HELZ, HELZ2, HEMK1, HEMK2, HENMT1, HERC1, HERC3, HERC4, HERC5, HERC6, HERPUD1, HERPUD2, HES1, HES2, HES4, HES5,
HES6, HES7, HESX1, HEXA, HEXB, HEXD, HEXIM1, HEXIM2, HEY1, HEY2, HEYL, HGFAC, HGH1, HGS, HGSNAT, HHAT, HHATL, HHIP, HHIPL2, HHLA2, HIBADH, HIBCH, HIC1, HID1, HIF1A,
HIF1AN, HIF3A, HIGD1A, HIGD2A, HIGD2B, HIKESHI, HILPDA, HINFP, HINT1, HINT2, HINT3, HIP1, HIP1R, HIPK1, HIPK2, HIPK3, HIRA, HIRIP3, HIVEP1, HIVEP2, HIVEP3, HJURP, HJV, HK1, HK2,
HKDC1, HLA-C, HLA-DMA, HLA-DMB, HLA-DOB, HLA-DQA1, HLA-DRA, HLA-F, HLCS, HLF, HLTF, HLX, HM13, HMBOX1, HMBS, HMCES, HMCN1, HMCN2, HMG20A, HMG20B, HMGA1, HMGA2, HMGB1, HMGB2, HMGB3,
HMGCL, HMGCLL1, HMGCR, HMGCS1, HMGN1, HMGN2, HMGN3, HMGN4, HMGN5, HMGXB3, HMGXB4, HMMR, HMOX1, HMOX2, HMSD, HMX1, HMX3, HNF1B, HNF4A, HNF4G, HNMT, HNRNPA0, HNRNPA1, HNRNPA2B1, HNRNPA3,
HNRNPAB, HNRNPC, HNRNPD, HNRNPDL, HNRNPF, HNRNPH1, HNRNPH2, HNRNPH3, HNRNPK, HNRNPL, HNRNPLL, HNRNPM, HNRNPR, HNRNPU, HNRNPUL1, HNRNPUL2, HNRNPUL2-BSCL2, HOGA1, HOMER1, HOMER2, HOMER3, HOMEZ, HOOK1, HOOK2, HOOK3,
HOXA1, HOXA10, HOXA11, HOXA13, HOXA2, HOXA3, HOXA4, HOXA5, HOXA6, HOXA7, HOXA9, HOXB13, HOXB2, HOXB3, HOXB4, HOXB5, HOXB6, HOXB7, HOXB8, HOXB9, HOXC10, HOXC12, HOXC13, HOXC4, HOXC5,
HOXC6, HOXC9, HOXD1, HOXD10, HOXD11, HOXD13, HOXD3, HOXD8, HP1BP3, HPCA, HPCAL1, HPCAL4, HPDL, HPF1, HPGD, HPN, HPRT1, HPS1, HPS3, HPS4, HPS5, HPS6, HPSE, HR, HRAS,
HRC, HRCT1, HRH1, HRK, HROB, HS1BP3, HS2ST1, HS3ST1, HS3ST3A1, HS3ST3B1, HS3ST5, HS6ST1, HS6ST3, HSBP1, HSBP1L1, HSCB, HSD11B1L, HSD11B2, HSD17B1, HSD17B10, HSD17B11, HSD17B12, HSD17B14, HSD17B2, HSD17B4,
HSD17B6, HSD17B7, HSD17B8, HSD3B7, HSDL1, HSDL2, HSF1, HSF2, HSF2BP, HSF4, HSH2D, HSP90AA1, HSP90AB1, HSP90B1, HSPA12A, HSPA13, HSPA14, HSPA1A, HSPA1B, HSPA2, HSPA4, HSPA4L, HSPA5, HSPA6, HSPA8,
HSPA9, HSPB1, HSPB2, HSPB2-C11orf52, HSPB6, HSPB8, HSPBAP1, HSPBP1, HSPD1, HSPE1, HSPE1-MOB4, HSPG2, HSPH1, HTATIP2, HTATSF1, HTD2, HTR3A, HTR5A, HTR6, HTRA2, HTT, HUNK, HUS1, HUWE1, HYAL1,
HYAL2, HYAL3, HYCC1, HYCC2, HYI, HYKK, HYLS1, HYOU1, HYPK, IAH1, IARS1, IARS2, IBA57, IBTK, ICA1, ICA1L, ICAM1, ICAM2, ICAM3, ICAM4, ICAM5, ICE1, ICE2, ICMT, ID1,
ID2, ID3, ID4, IDE, IDH1, IDH2, IDH3A, IDH3B, IDH3G, IDI1, IDNK, IDS, IDUA, IER2, IER3, IER3IP1, IER5, IER5L, IFFO1, IFFO2, IFI16, IFI27, IFI27L1, IFI27L2, IFI30,
IFI35, IFI6, IFIH1, IFIT2, IFIT5, IFITM2, IFITM3, IFNAR1, IFNAR2, IFNGR1, IFNLR1, IFRD1, IFRD2, IFT122, IFT140, IFT172, IFT20, IFT22, IFT25, IFT27, IFT38, IFT43, IFT46, IFT52, IFT54,
IFT56, IFT57, IFT70A, IFT70B, IFT74, IFT80, IFT81, IFT88, IFTAP, IGDCC3, IGDCC4, IGF1R, IGF2, IGF2BP1, IGF2BP2, IGF2BP3, IGF2R, IGFBP2, IGFBP4, IGFBP6, IGFL2, IGFL4, IGFLR1, IGHMBP2, IGKV6D-41,
IGLV1-36, IGLV1-47, IGLV3-12, IGLV3-21, IGLV6-57, IGSF1, IGSF10, IGSF3, IGSF8, IGSF9, IGSF9B, IHH, IK, IKBIP, IKBKB, IKBKE, IKBKG, IKZF2, IKZF3, IKZF4, IKZF5, IL10RA, IL10RB, IL11, IL11RA,
IL12A, IL12B, IL12RB1, IL13RA1, IL15, IL15RA, IL16, IL17B, IL17C, IL17RA, IL17RB, IL17RC, IL17RD, IL17RE, IL17REL, IL18, IL18BP, IL18R1, IL19, IL1A, IL1R1, IL1R2, IL1RAP, IL1RAPL2, IL1RN,
IL20, IL20RA, IL20RB, IL21R, IL22RA1, IL23A, IL2RB, IL31RA, IL32, IL34, IL36R, IL36RN, IL3RA, IL4I1, IL4R, IL5, IL5RA, IL6, IL6R, IL6ST, IL7, ILDR1, ILF2, ILF3, ILK,
ILKAP, ILRUN, IMMP1L, IMMP2L, IMMT, IMP3, IMP4, IMPA1, IMPA2, IMPACT, IMPDH1, IMPDH2, IMPG1, INAFM1, INAFM2, INAVA, INCA1, INCENP, INF2, ING1, ING2, ING3, ING4, ING5, INHA,
INHBA, INIP, INKA1, INKA2, INMT, INO80, INO80B, INO80B-WBP1, INO80C, INO80D, INO80E, INPP1, INPP4A, INPP4B, INPP5A, INPP5B, INPP5D, INPP5E, INPP5F, INPP5K, INPPL1, INSIG1, INSIG2, INSM1, INSR,
INSRR, INSYN1, INTS1, INTS10, INTS11, INTS12, INTS13, INTS14, INTS15, INTS2, INTS3, INTS4, INTS5, INTS6, INTS7, INTS8, INTS9, INTU, INVS, IP6K1, IP6K2, IPMK, IPO11, IPO13, IPO4,
IPO5, IPO7, IPO8, IPO9, IPPK, IQANK1, IQCB1, IQCC, IQCE, IQCH, IQCK, IQCN, IQGAP1, IQGAP2, IQGAP3, IQSEC1, IQSEC2, IQUB, IRAG1, IRAK1, IRAK1BP1, IRAK2, IRAK4, IREB2, IRF1,
IRF2, IRF2BP1, IRF2BP2, IRF2BPL, IRF3, IRF4, IRF5, IRF6, IRF7, IRF8, IRF9, IRGQ, IRS1, IRS2, IRS4, IRX2, IRX2-DT, IRX3, IRX5, ISCA1, ISCA2, ISCU, ISG15, ISG20, ISG20L2,
ISL1, ISL2, ISLR, ISLR2, ISM2, ISOC1, ISOC2, IST1, ISX, ISY1, ISYNA1, ITCH, ITFG1, ITFG2, ITGA1, ITGA10, ITGA2, ITGA2B, ITGA3, ITGA4, ITGA5, ITGA6, ITGA7, ITGA8, ITGAE,
ITGAL, ITGAM, ITGAV, ITGB1, ITGB1BP1, ITGB2, ITGB3, ITGB3BP, ITGB4, ITGB5, ITGB6, ITGB7, ITGB8, ITIH1, ITK, ITM2B, ITPA, ITPK1, ITPKA, ITPKB, ITPKC, ITPR1, ITPR2, ITPR3, ITPRID2,
ITPRIP, ITPRIPL1, ITPRIPL2, ITSN1, ITSN2, IVD, IVL, IVNS1ABP, IWS1, IYD, IZUMO1, IZUMO4, JADE1, JADE2, JADE3, JAG1, JAG2, JAGN1, JAK1, JAK2, JAK3, JAKMIP1, JAKMIP2, JAM3, JARID2,
JAZF1, JCAD, JDP2, JKAMP, JMJD1C, JMJD4, JMJD6, JMJD7, JMJD8, JMY, JOSD1, JOSD2, JPH1, JPH2, JPT1, JPT2, JRK, JRKL, JSRP1, JTB, JUN, JUNB, JUND, JUP, KALRN,
KANK1, KANK2, KANK3, KANSL1, KANSL1L, KANSL2, KANSL3, KANTR, KARS1, KAT14, KAT2B, KAT5, KAT6A, KAT6B, KAT7, KAT8, KATNA1, KATNAL1, KATNAL2, KATNB1, KATNBL1, KATNIP, KAZALD1, KAZN, KBTBD11,
KBTBD2, KBTBD3, KBTBD4, KBTBD6, KBTBD7, KBTBD8, KCMF1, KCNA2, KCNA4, KCNA6, KCNAB1, KCNAB2, KCNAB3, KCNB1, KCNB2, KCNC1, KCNC3, KCNC4, KCND1, KCND3, KCNE3, KCNF1, KCNG1, KCNG3, KCNH1,
KCNH2, KCNH3, KCNH4, KCNH6, KCNH8, KCNIP2, KCNIP3, KCNJ1, KCNJ11, KCNJ12, KCNJ2, KCNJ4, KCNJ5, KCNJ5-AS1, KCNJ6, KCNJ8, KCNK1, KCNK10, KCNK12, KCNK15, KCNK3, KCNK5, KCNK6, KCNK7, KCNMB4,
KCNN1, KCNN2, KCNN3, KCNN4, KCNQ1, KCNQ2, KCNQ4, KCNQ5, KCNS1, KCNS2, KCNS3, KCNT2, KCP, KCTD1, KCTD10, KCTD11, KCTD12, KCTD13, KCTD14, KCTD15, KCTD16, KCTD17, KCTD18, KCTD19, KCTD2,
KCTD20, KCTD21, KCTD3, KCTD5, KCTD6, KCTD7, KCTD8, KCTD9, KDELR1, KDELR2, KDELR3, KDF1, KDM1A, KDM1B, KDM2A, KDM2B, KDM3A, KDM3B, KDM4A, KDM4B, KDM4C, KDM4D, KDM5A, KDM5B, KDM5C,
KDM6A, KDM6B, KDM7A, KDM8, KDSR, KEAP1, KGD4, KHDC1, KHDC4, KHDRBS1, KHDRBS3, KHK, KHNYN, KHSRP, KIAA0040, KIAA0232, KIAA0319, KIAA0319L, KIAA0513, KIAA0586, KIAA0753, KIAA0825, KIAA0930, KIAA1143, KIAA1191,
KIAA1217, KIAA1328, KIAA1549, KIAA1586, KIAA1614, KIAA1671, KIAA1958, KIAA2013, KICS2, KIDINS220, KIF11, KIF12, KIF13A, KIF13B, KIF14, KIF15, KIF16B, KIF18A, KIF18B, KIF1A, KIF1B, KIF1C, KIF20A, KIF20B, KIF21A,
KIF21B, KIF22, KIF23, KIF26A, KIF27, KIF2A, KIF2C, KIF3A, KIF3B, KIF3C, KIF4A, KIF5B, KIF6, KIF7, KIF9, KIFAP3, KIFBP, KIFC1, KIFC2, KIFC3, KIN, KIRREL1, KIRREL3, KISS1R, KIT,
KITLG, KIZ, KLC1, KLC2, KLC3, KLC4, KLF10, KLF11, KLF13, KLF14, KLF16, KLF2, KLF3, KLF4, KLF5, KLF6, KLF7, KLHDC1, KLHDC10, KLHDC2, KLHDC3, KLHDC4, KLHDC7A, KLHDC7B, KLHDC8B,
KLHDC9, KLHL11, KLHL12, KLHL13, KLHL17, KLHL18, KLHL2, KLHL20, KLHL21, KLHL22, KLHL23, KLHL24, KLHL25, KLHL26, KLHL27, KLHL28, KLHL29, KLHL32, KLHL35, KLHL36, KLHL40, KLHL42, KLHL5, KLHL6, KLHL7,
KLHL8, KLHL9, KLK1, KLK10, KLK11, KLK13, KLK2, KLK4, KLK6, KLK8, KLK9, KLLN, KLRG1, KLRG2, KLRK1, KMO, KMT2A, KMT2B, KMT2C, KMT2D, KMT2E, KMT5A, KMT5B, KMT5C, KNDC1,
KNL1, KNOP1, KNSTRN, KNTC1, KPNA1, KPNA2, KPNA3, KPNA4, KPNA5, KPNA6, KPNA7, KPNB1, KPTN, KRABD2, KRABD3, KRABD4, KRABD5, KRAS, KRCC1, KREMEN1, KREMEN2, KRI1, KRIT1, KRR1, KRT1,
KRT13, KRT15, KRT16, KRT17, KRT18, KRT19, KRT2, KRT28, KRT36, KRT4, KRT5, KRT7, KRT8, KRT80, KRT86, KRT9, KRTAP3-1, KRTAP5-11, KRTCAP2, KRTCAP3, KRTDAP, KSR1, KSR2, KTN1, KXD1,
KY, KYAT1, KYAT3, L1CAM, L2HGDH, L3HYPDH, L3MBTL1, L3MBTL2, L3MBTL3, LACC1, LACTB, LACTB2, LAD1, LAGE3, LAMA1, LAMA2, LAMA3, LAMA4, LAMA5, LAMB1, LAMB2, LAMB3, LAMC1, LAMC2, LAMC3,
LAMP1, LAMP2, LAMP3, LAMTOR1, LAMTOR2, LAMTOR3, LAMTOR4, LAMTOR5, LANCL1, LANCL2, LAP3, LAPTM4A, LAPTM4B, LARGE1, LARGE2, LARP1, LARP1B, LARP4, LARP4B, LARP6, LARP7, LARS1, LARS2, LAS1L, LASP1,
LAT, LAT2, LATS1, LATS2, LAX1, LBH, LBHD1, LBR, LBX1, LBX2, LCA5, LCA5L, LCK, LCLAT1, LCMT1, LCMT2, LCN12, LCN2, LCN8, LCNL1, LCOR, LCORL, LCP1, LCTL, LDAF1,
LDAH, LDB1, LDB3, LDHA, LDHB, LDHD, LDLR, LDLRAD3, LDLRAD4, LDLRAP1, LEF1, LEFTY1, LEFTY2, LEKR1, LEMD1, LEMD2, LEMD3, LENG1, LENG8, LEO1, LEPR, LEPROT, LEPROTL1, LETM1, LETM2,
LETMD1, LFNG, LGALS1, LGALS2, LGALS3, LGALS3BP, LGALS4, LGALS8, LGALS9, LGALSL, LGI4, LGMN, LGR5, LGR6, LGSN, LHB, LHFPL2, LHFPL4, LHFPL5, LHFPL6, LHFPL7, LHPP, LHX1, LHX2, LHX4,
LHX6, LHX9, LIAS, LIF, LIFR, LIG1, LIG3, LIG4, LILRB1, LILRB3, LIMA1, LIMCH1, LIMD1, LIMD2, LIME1, LIMK1, LIMK2, LIMS1, LIN28B, LIN37, LIN52, LIN54, LIN7B, LIN7C, LIN9,
LINC03040, LINGO1, LINS1, LIPA, LIPE, LIPG, LIPH, LIPT1, LIPT2, LITAF, LIX1L, LLGL1, LLGL2, LLPH, LMAN1, LMAN1L, LMAN2, LMAN2L, LMBR1, LMBR1L, LMBRD1, LMBRD2, LMCD1, LMF1, LMF2,
LMLN, LMNA, LMNB1, LMNB2, LMNTD1, LMNTD2, LMO1, LMO2, LMO3, LMO4, LMO7, LMTK1, LMTK2, LMTK3, LMX1B, LNP1, LNPEP, LNPK, LNX1, LNX2, LOC102723971, LOC102724159, LOC102724594, LOC112694756, LOC400499,
LOC441493, LOC645967, LOC730098, LONP1, LONP2, LONRF1, LONRF3, LOX, LOXL1, LOXL2, LOXL3, LOXL4, LPAR1, LPAR2, LPAR3, LPAR5, LPCAT1, LPCAT2, LPCAT3, LPCAT4, LPGAT1, LPIN1, LPIN2, LPIN3, LPP,
LPXN, LRAT, LRATD1, LRATD2, LRBA, LRCH1, LRCH3, LRCH4, LRFN3, LRFN4, LRG1, LRGUK, LRIF1, LRIG1, LRIG2, LRIG3, LRMDA, LRP1, LRP10, LRP11, LRP12, LRP1B, LRP2, LRP2BP, LRP3,
LRP4, LRP5, LRP5L, LRP6, LRP8, LRPAP1, LRPPRC, LRR1, LRRC1, LRRC10B, LRRC14, LRRC20, LRRC23, LRRC24, LRRC26, LRRC27, LRRC28, LRRC3, LRRC32, LRRC34, LRRC36, LRRC37A3, LRRC37B, LRRC38, LRRC4,
LRRC40, LRRC41, LRRC42, LRRC45, LRRC46, LRRC47, LRRC49, LRRC56, LRRC57, LRRC58, LRRC59, LRRC61, LRRC63, LRRC71, LRRC73, LRRC74B, LRRC75B, LRRC8A, LRRC8B, LRRC8C, LRRC8D, LRRC8E, LRRCC1, LRRD1, LRRFIP1,
LRRFIP2, LRRIQ3, LRRK1, LRRN1, LRRN2, LRRTM4, LRSAM1, LRTOMT, LRWD1, LSG1, LSM1, LSM11, LSM12, LSM14A, LSM14B, LSM2, LSM3, LSM4, LSM5, LSM6, LSM7, LSM8, LSP1, LSR, LSS,
LTA4H, LTAP1, LTB4R, LTB4R2, LTBP1, LTBP2, LTBP3, LTBP4, LTBR, LTC4S, LTK, LTN1, LTO1, LTV1, LUC7L, LUC7L2, LUC7L3, LURAP1, LUZP1, LXN, LY6D, LY6G6D, LY6G6E, LY6K, LY75,
LY86, LY9, LYAR, LYL1, LYN, LYNX1, LYPD1, LYPD3, LYPD5, LYPD6, LYPD6B, LYPLA1, LYPLA2, LYPLAL1, LYRM1, LYRM2, LYRM4, LYRM7, LYRM9, LYSET, LYSMD1, LYSMD2, LYSMD3, LYSMD4, LYST,
LYZ, LZIC, LZTFL1, LZTR1, LZTS1, LZTS2, LZTS3, M6PR, MAB21L3, MAB21L4, MACC1, MACF1, MACIR, MACO1, MACROD1, MACROD2, MACROH2A1, MACROH2A2, MAD1L1, MAD2L1, MAD2L1BP, MAD2L2, MADCAM1, MADD, MAEA,
MAF, MAF1, MAFA, MAFB, MAFF, MAFG, MAFK, MAG, MAGEA11, MAGED1, MAGED2, MAGEF1, MAGEH1, MAGI1, MAGI2, MAGI3, MAGIX, MAGOH, MAGOHB, MAGT1, MAIP1, MAK, MAK16, MAL2, MALL,
MALRD1, MALSU1, MALT1, MAMDC4, MAML1, MAML2, MAML3, MAMSTR, MAN1A1, MAN1A2, MAN1B1, MAN1C1, MAN2A1, MAN2A2, MAN2B1, MAN2B2, MAN2C1, MANBA, MANBAL, MANEA, MANEAL, MANF, MANSC1, MAOA, MAOB,
MAP1A, MAP1B, MAP1LC3A, MAP1LC3B, MAP1LC3B2, MAP1S, MAP2, MAP2K1, MAP2K2, MAP2K3, MAP2K4, MAP2K5, MAP2K6, MAP2K7, MAP3K1, MAP3K10, MAP3K11, MAP3K12, MAP3K13, MAP3K14, MAP3K15, MAP3K2, MAP3K20, MAP3K21, MAP3K3,
MAP3K4, MAP3K5, MAP3K6, MAP3K7, MAP3K8, MAP3K9, MAP4, MAP4K1, MAP4K2, MAP4K3, MAP4K4, MAP4K5, MAP6, MAP6D1, MAP7, MAP7D1, MAP7D2, MAP7D3, MAPDA, MAPK1, MAPK10, MAPK11, MAPK12, MAPK13, MAPK14,
MAPK15, MAPK1IP1L, MAPK3, MAPK6, MAPK7, MAPK8, MAPK8IP1, MAPK8IP2, MAPK8IP3, MAPK9, MAPKAP1, MAPKAPK2, MAPKAPK3, MAPKAPK5, MAPKBP1, MAPRE1, MAPRE2, MAPRE3, MAPT, MARCHF10, MARCHF2, MARCHF3, MARCHF4, MARCHF5, MARCHF6,
MARCHF7, MARCHF8, MARCHF9, MARCKS, MARCKSL1, MARCOL, MARF1, MARK1, MARK2, MARK3, MARK4, MARS1, MARS2, MARVELD1, MARVELD2, MARVELD3, MASP1, MASP2, MAST1, MAST2, MAST3, MAST4, MASTL, MAT1A, MAT2A,
MAT2B, MATCAP1, MATCAP2, MATK, MATN1, MATN2, MATN3, MATR3, MAU2, MAVS, MAX, MAZ, MB, MB21D2, MBD1, MBD2, MBD3, MBD3L1, MBD4, MBD5, MBD6, MBIP, MBLAC1, MBLAC2, MBNL1,
MBNL3, MBOAT1, MBOAT2, MBOAT7, MBP, MBTD1, MBTPS1, MBTPS2, MC1R, MC5R, MCAM, MCAT, MCC, MCCC1, MCCC2, MCEE, MCF2L, MCF2L2, MCFD2, MCIDAS, MCL1, MCM10, MCM2, MCM3, MCM3AP,
MCM4, MCM5, MCM6, MCM7, MCM8, MCM9, MCMBP, MCMDC2, MCOLN1, MCOLN2, MCOLN3, MCPH1, MCRIP1, MCRIP2, MCRS1, MCTP1, MCTP2, MCTS1, MCU, MCUB, MCUR1, MDC1, MDFI, MDFIC, MDGA1,
MDH1, MDH1B, MDH2, MDK, MDM2, MDM4, MDN1, MDP1, ME1, ME2, ME3, MEA1, MEAF6, MEAK7, MECOM, MECP2, MECR, MED1, MED10, MED11, MED12, MED12L, MED13, MED13L, MED14,
MED15, MED16, MED17, MED18, MED19, MED20, MED21, MED22, MED23, MED24, MED25, MED26, MED28, MED29, MED30, MED31, MED4, MED6, MED7, MED8, MED9, MEF2A, MEF2B, MEF2C, MEF2D,
MEGF10, MEGF11, MEGF6, MEGF8, MEGF9, MEI1, MEIG1, MEIOB, MEIOC, MEIS1, MEIS2, MEIS3, MELK, MELTF, MEMO1, MEN1, MEOX1, MEPCE, MERTK, MESD, MESP1, MEST, MET, METAP1, METAP1D,
METAP2, METRN, METRNL, METTL1, METTL13, METTL14, METTL15, METTL16, METTL17, METTL18, METTL21A, METTL22, METTL23, METTL24, METTL25, METTL25B, METTL26, METTL27, METTL2A, METTL2B, METTL3, METTL4, METTL5, METTL6, METTL8,
METTL9, MEX3A, MEX3B, MEX3C, MEX3D, MFAP1, MFAP3, MFAP3L, MFAP4, MFAP5, MFF, MFGE8, MFHAS1, MFN1, MFN2, MFNG, MFSD1, MFSD11, MFSD12, MFSD2A, MFSD2B, MFSD6, MFSD8, MGA, MGAT1,
MGAT2, MGAT3, MGAT4A, MGAT4B, MGAT5, MGAT5B, MGLL, MGME1, MGMT, MGP, MGRN1, MGST1, MGST2, MGST3, MIA2, MIA3, MIB1, MIB2, MICAL1, MICAL2, MICAL3, MICALL1, MICALL2, MICB, MICOS10,
MICOS10-NBL1, MICOS13, MICU1, MICU2, MID1, MID1IP1, MID2, MIDEAS, MIDN, MIEF1, MIEF2, MIEN1, MIER1, MIER2, MIER3, MIF, MIF4GD, MIGA1, MIGA2, MIIP, MIMS1, MIMS2, MINAR1, MINDY1, MINDY2,
MINDY3, MINDY4, MINK1, MINPP1, MIOS, MIOX, MIPEP, MIPOL1, MIR1915HG, MIR9-1HG, MIS12, MIS18A, MIS18BP1, MISFA, MISO1, MISP, MISP3, MITD1, MITF, MIX23, MIXL1, MKI67, MKKS, MKLN1, MKNK1,
MKNK2, MKRN1, MKRN2, MKRN2OS, MKRN3, MKS1, MKX, MLC1, MLEC, MLF1, MLF2, MLH1, MLKL, MLLT1, MLLT10, MLLT3, MLLT6, MLPH, MLST8, MLX, MLXIP, MLXIPL, MLYCD, MMAB, MMACHC,
MMADHC, MMD, MME, MMEL1, MMGT1, MMP11, MMP14, MMP15, MMP16, MMP23B, MMP24OS, MMP25, MMP28, MMP9, MMRN2, MMS19, MMS22L, MMUT, MN1, MNAT1, MND1, MNMIP1, MNS1, MNT, MNX1,
MOAP1, MOB1A, MOB1B, MOB3A, MOB3B, MOB3C, MOB4, MOCOS, MOCS1, MOCS2, MOCS3, MOGAT2, MOGAT3, MOGS, MOK, MON1A, MON1B, MON2, MORC2, MORC3, MORC4, MORF4L1, MORF4L2, MORN1, MORN2,
MORN3, MORN4, MORN5, MOSMO, MOSPD1, MOSPD2, MOSPD3, MOV10, MOV10L1, MPC1, MPC2, MPDU1, MPG, MPHOSPH10, MPHOSPH6, MPHOSPH8, MPHOSPH9, MPI, MPIG6B, MPLKIP, MPND, MPP1, MPP2, MPP3, MPP7,
MPPE1, MPPED2, MPRIP, MPST, MPV17, MPV17L2, MPZL1, MPZL2, MPZL3, MRAP2, MRAS, MRC2, MRE11, MREG, MRFAP1, MRFAP1L1, MRGBP, MRI1, MRM1, MRM2, MRM3, MRNIP, MROH1, MROH6, MROH7,
MROH8, MRPL1, MRPL10, MRPL11, MRPL12, MRPL13, MRPL14, MRPL15, MRPL16, MRPL17, MRPL18, MRPL19, MRPL2, MRPL20, MRPL21, MRPL22, MRPL24, MRPL27, MRPL28, MRPL3, MRPL30, MRPL32, MRPL33, MRPL34, MRPL35,
MRPL36, MRPL37, MRPL38, MRPL39, MRPL4, MRPL40, MRPL41, MRPL42, MRPL43, MRPL44, MRPL45, MRPL46, MRPL47, MRPL48, MRPL49, MRPL50, MRPL51, MRPL52, MRPL53, MRPL54, MRPL55, MRPL57, MRPL58, MRPL9, MRPS10,
MRPS11, MRPS12, MRPS14, MRPS15, MRPS16, MRPS17, MRPS18A, MRPS18B, MRPS18C, MRPS2, MRPS21, MRPS22, MRPS23, MRPS24, MRPS25, MRPS26, MRPS27, MRPS28, MRPS30, MRPS31, MRPS33, MRPS34, MRPS35, MRPS5, MRPS6
